Organism: Canis lupus familiaris
Source: Gene Ontology annotations
Aspect: cellular component
Evidence codes: IBA biological aspect of ancestor; IEA electronic annotation

Genes annotated directly (2):
- RAD17 (RAD17 checkpoint clamp loader component): is active in, IBA
- RIF1 (replication timing regulatory factor 1): is active in, IBA; IEA | located in, IEA

Further genes annotated to more specific terms (10):
- ACD (ACD shelterin complex subunit and telomerase recruitment factor)
- CTC1 (CST telomere replication complex component 1)
- POT1 (protection of telomeres 1)
- STN1 (STN1 subunit of CST complex)
- TEN1 (TEN1 subunit of CST complex)
- TERB1 (telomere repeat binding bouquet formation protein 1)
- TERF1
- TERF2
- TERF2IP (TERF2 interacting protein)
- TINF2 (TERF1 interacting nuclear factor 2)

GO term: chromosome, telomeric repeat region
A complex of DNA and protein that seals the end of a chromosome. The telomeric repeat DNA consists of simple tandemly repeated sequences specific for each species. Typically one strand is G-rich and the other C-rich. The G-rich strand forms a 3'-terminal overhang, the length of which varies with species. The single strand overhang is bound by a variety of proteins, including telomere capping proteins that bind to the single-stranded DNA and seal the telomeric loop.
Identifier: GO:0140445
Parent terms: is a chromosome, telomeric region
Child terms with annotated genes: telomere cap complex (10)
